GOBP_ESTROUS_CYCLE
Mus musculus, MSigDB 2026.2.Mm, GO biological process

estrous cycle

Exact source: GO:0044849

Members (16):
Adnp, Car2, Cckbr, Egr1, Erbb2, Esr2, Gnrh1, Has1, Has2, Hspa8, Igf1r, Mdk, Ncoa1, Oprk1, Pcna, Ptn
